Organism: Rattus norvegicus
Source: miEAA, miRBase Seed family mature

microRNAs (1):
- rno-miR-363-5p

microRNA set: GGGUGGA
